ephrin receptor activity
Homo sapiens, Harmonizome dataset GO Molecular Function Annotations 2023

Combining with an ephrin to initiate a change in cell activity. (Gene Ontology, GO_0005003)

Link: http://amigo.geneontology.org/amigo/term/GO:0005003
Set type: molecular function
Association: gene-molecular function associations from curated gene annotations
Measurement: association by literature curation

Genes (16):
- EPHA10 (EPH receptor A10)
- EPHA8 (EPH receptor A8)
- EPHB6 (EPH receptor B6)
- EPHB1 (EPH receptor B1)
- EPHB2 (EPH receptor B2)
- EPHB4 (EPH receptor B4)
- EPHA5 (EPH receptor A5)
- EFNB3 (ephrin B3)
- EPHA4 (EPH receptor A4)
- EPHA6 (EPH receptor A6)
- EPHB3 (EPH receptor B3)
- EPHA1 (EPH receptor A1)
- EPHA7 (EPH receptor A7)
- EFNA3 (ephrin A3)
- EFNA4 (ephrin A4)
- EPHA3 (EPH receptor A3)
